GO term: lipoprotein particle receptor binding
Species: Mus musculus
Database: Gene Ontology annotations
Description: Binding to a lipoprotein particle receptor.
Identifier: GO:0070325
Parent terms: is a signaling receptor binding
Child terms with annotated genes: low-density lipoprotein particle receptor binding (28); very-low-density lipoprotein particle receptor binding (4); high-density lipoprotein particle receptor binding (3)
Aspect: molecular function
Evidence codes: IBA biological aspect of ancestor; IDA direct assay; IEA electronic annotation; IPI physical interaction; ISO sequence orthology

Genes annotated directly (2):
- Apoa5 (apolipoprotein A-V): enables, IEA; ISO
- Reln (reelin): enables, IPI with UniProtKB:P01130 PMID:10571240; IPI with Lrp8 PMID:10571240; IEA; IBA

Complexes and other annotated entities (1):
- Reelin complex: enables, IDA PMID:10571240

Further genes annotated to more specific terms (30):
Ankra2 Ap2a1 Ap2m1 Apbb3 Apoa1 Apoa2 Apob Apoc3 Apoe Cltc Clu Commd1 Crp Dab2 Dkk1 Dnaja1 Hsp90b1 Lancl1 Ldlrap1 Lrp2 Lrpap1 Mesd Mmp13 Nherf2 Pcsk9
Picalm Sacs Snx17 Syt1 Washc1
